Organism: Homo sapiens
Source: DSigDB
Evidence: ChEMBL activity

Targets (1):
- SETD7 (SET domain containing 7, histone lysine methyltransferase)

Compound: sinefungin
